Organism: Homo sapiens
Source: miEAA, miRWalk GO mature

microRNAs (16):
- hsa-miR-100-5p
- hsa-miR-103a-3p
- hsa-miR-106b-5p
- hsa-miR-107
- hsa-miR-142-3p
- hsa-miR-183-5p
- hsa-miR-192-5p
- hsa-miR-193b-3p
- hsa-miR-20a-5p
- hsa-miR-214-3p
- hsa-miR-215-5p
- hsa-miR-32-5p
- hsa-miR-335-5p
- hsa-miR-373-3p
- hsa-miR-375-3p
- hsa-miR-92a-3p

microRNA set: GO0060363 cranial suture morphogenesis
